congenital myopathy 11
Homo sapiens, GenCC gene-disease validity submissions

Identifier: MONDO:0859264

Genes (1):
- HACD1 (3-hydroxyacyl-CoA dehydratase 1): definitive (autosomal recessive, G2P) PMID:23933735 PMID:32426512
